WHI-P258
Homo sapiens, Probes & Drugs

Targets (4):
- LCK (LCK proto-oncogene, Src family tyrosine kinase): cellular pActivity 5.0
- RET (ret proto-oncogene): biochemical pActivity 5.77
- EGFR (epidermal growth factor receptor): biochemical pActivity 7.3; cellular pActivity 6.46
- KDR (kinase insert domain receptor): biochemical pActivity 5.16
